somite 12 dermomyotome
Mus musculus, Alliance of Genome Resources curated wild-type expression

Identifier: EMAPA:16435
Parent terms: part of somite 12; part of trunk dermomyotome
Aspect: anatomical structure

Genes expressed here (4):
- Myod1 (myogenic differentiation 1): (TS17, immunohistochemistry) PMID:7929574
- Myf6 (myogenic factor 6): (TS17, immunohistochemistry) PMID:7929574
- Myog (myogenin): (TS17, immunohistochemistry) PMID:7929574; (TS15, immunohistochemistry) PMID:7929574
- Myf5 (myogenic factor 5): (TS15, immunohistochemistry) PMID:7929574
